DMRTC1B (Homo sapiens): relations recorded in curated interaction databases

DMRTC1B interacts with PTPN11 (IntAct/BioGRID) [PMID 27229929]; SIN3A (IntAct/BioGRID) [PMID 21653829].